cofactor metabolic process
Mus musculus, miEAA, miRPathDB GO Biological process mature

microRNAs (5):
mmu-miR-697 mmu-miR-1936 mmu-miR-5110 mmu-miR-3062-5p mmu-miR-151-5p
